Organism: Homo sapiens
Source: Enrichr library Rummagene signatures
Set type: gene sets mined from supplementary tables of open-access papers
Resource: https://rummagene.com/

Labelled up (1425):
PAPOLG ZGPAT GEMIN4 SNX10 SNX15 NCBP2 CEP192 NF1 TP53 EPN1 MTBP DDX46 CBL ECT2 FKBP10 FAU MRPL17 DDX49 SUCLA2 GEMIN5 FRG1 SNRPF ZMYM1 MIEF1 ACADVL
MED13L KIF22 APOBEC3H MRPL39 KPNA1 PTBP2 CWC15 MAPK1 CENPU RPL39 NCF2 USP32 TTC16 NAF1 SOX11 AIP ZCCHC14 EEF1D ERCC6L UTP15 RSRC2 NOG CDC6 VN1R5 RSL1D1
LRRC14B NIN UBA2 MAFF PPM1G RBM14 RPP40 DIAPH3 LUC7L LRRC1 BLMH CCDC9B MT1X HAO2 NFU1 MACIR DOCK4 YIPF3 ZNF106 NDUFV3 ZNF318 VRK1 KPNA2 PPAN-P2RY11 HEATR6
ZNF511 MTA3 USP22 KPNB1 ZHX3 HSP90AB1 STXBP6 RFC2 PPWD1 MIS18BP1 ACTN1 MRPL40 CCDC102A RAB43 BYSL TDRD3 VBP1 ZNF503 KIF4B RFC3 RPL9 CCDC86 SLU7 SCFD1 CDKN2AIP
NSD1 CDC42SE2 MSANTD2 SNRPGP15 CBR3 JMJD1C ZNF593 CMPK1 GCFC2 MRPL42 LCOR RAD18 FANCD2 RPS19BP1 CBLL1 CHORDC1 NOMO2 METTL15 HAUS7 ALKBH2 METTL17 CFAP97 EML4 RABL3 GTPBP4
ATAD5 PCCA ULBP3 POLR1F ADAMTS1 MED19 MCRS1 HOXB4 FAT1 BZW2 EIF5AL1 XAB2 SYDE1 MDH1 FBXL6 NAPRT MRPL44 EIF4A3 EEF1E1 NIFK RPS10 H2AZ1 CUL4A ANO8 NUSAP1
GPR158 CTTNBP2 MRPS30 FOXK2 TMEM68 NR2F2 DNMT1 UTP3 EIF2A BRCA2 MRPL19 ARMC6 VWA5A CAVIN1 MRPS28 SGCD POU3F3 EPB41L2 RBM4B ERP44 WDR3 AKAP12 DDX24 COX5A ARHGEF26
MGA MRPL54 INIP ANLN RRS1 FKBP5 PYGO2 RNF169 PPP2CA BRD1 TRAP1 THBS2 HMGA1 THYN1 BTF3 BCCIP CRIP2 ADAT1 TOE1 NKAPD1 IMP4 ISCU NOP53 SNX5 MRPL16
CDC20 UBIAD1 CDCA7L DDX10 RPP30 IPO4 FAM241A CBLL2 ABCB11 KHDRBS3 NOL11 PCBP1 PRIM1 ADCK2 CCDC14 ALDH1A1 ZNF609 DCUN1D5 PRR3 FAM107B RAB11FIP1 UIMC1 NSA2 MBNL3 ADSL
ADK NUDT21 RPE HLA-DRB4 SMYD5 RBM7 PAPOLA FAR1 POLE3 MOB1A FBXW9 MAFG SH2B3 PNO1 METTL14 ADGRG1 LGALS7B SAAL1 MYBL1 WDFY3 MTMR2 PDZRN3 PSMG1 LGALS7 CHD6
PRPF19 HLA-DRB3 CCDC85C NOMO1 TACO1 FAM111A PHPT1 IPO5 AMOTL2 PRPF39 CARHSP1 FAM76B PRMT1 WDR4 GET3 DPYD SDHAF3 H3-3A DHX29 CSDE1 ZCCHC9 ZDHHC6 ZFP91 CNBP DHPS
MCM7 FHL1 MCM4 CT45A3 U2AF1 ATIC SPAG5 CTSC ANXA6 H3C13 ZCCHC4 PSMD2 PUS3 ATAD3A GTF2B CSNK2A3 KIF5A CCDC59 TRAF4 TAF7 BMS1 IGSF8 HSP90AB3P FOXM1 CIAO2B
DNAJC17 ANKRD40 PSMB9 PUM3 POLD1 NDUFAF2 ZNHIT6 PTPN2 CTNNAL1 CAD EEF1B2 MAML2 PLS1 CDK20 DBN1 S100A7 UMPS PIGO TEX30 ACYP2 MTF1 LAMA4 NPAT RPL36 ALG8
PCNT MYH10 SPAG7 GTF2E2 TDP1 MRPL3 APOBEC3D TRMT1 FBXO11 SSBP4 PPP4R3B G3BP2 H1-5 EZH2 TOP2A DAXX H2BC26 MAD1L1 REXO1 ACOT9 PPP1R14B NOPCHAP1 CALM2 KCTD5 SIN3A
CCNB1 GSTT2B FCF1 MOGS BAG4 RNASEH2C UBE2I MRPS18A RASA2 KNTC1 RBIS MCM2 ULBP2 RXRB WDR76 TSR3 CASP4 RRP15 DUSP11 ZFP64 RB1 BOP1 ARGLU1 KDM2A SEH1L
FBXO44 CSTF2T WIZ GAS7 NET1 ZBTB47 CMTR1 OSBPL1A ELOF1 RPL29 GTF2F1 POLR1E USP34 MORC3 EIF2B3 RPL26 DCPS PTMA PIGK COX7A2P2 STON2 PUM2 ZNF24 NUDT15 EEF1A2
GTF2A1 TTL METTL3 SPR CEP72 NLE1 PLEKHO2 CTBP1 RNGTT ZNRD2 FTSJ3 HLTF NOL12 CTU2 HNRNPH3 SETD2 TAB2 ALYREF UTP18 RSF1 MCM10 PCIF1 GATD1 ANP32B PES1
LCP2 DHRS2 EN2 USP6 RBM42 ANKRD50 RPL26L1 PTMS DROSHA SMS DDX27 NOD1 TPX2 TK1 EIF2AK4 OR5AC1 KDM4A TBC1D22B SENP5 MORC2 GSTT2 SF3A3 ITGB3 AASDHPPT RPEL1
POLR1G DHX40 MMP1 BANF1 NOSIP RPRD1B PDE4D LIMD2 EXOSC6 DIMT1 SPTAN1 GMPS UBN1 CHERP COXFA4 GALT DCTPP1 ALG5 SNRPA1 TJAP1 NCAPH ZBTB44 RNASEH1 HEXIM1 TEKT4
UNC13B TCEA1 ARHGAP32 CYLD USF2 ICAM1 BRD8 ZNF512B SPG7 POLDIP3 CIRBP CT45A9 IFT81 RPS3 NUMA1 RPLP2 LSM2 CADM4 COASY CLPB NUP85 CMSS1 MBOAT1 CYB5R2 NR0B1
RTKN BRIX1 TIPIN CUL7 DUT RPS18 ROCK2 CCDC82 TOPORS UBE3A CYFIP2 DNTTIP2 CDK2AP2 TUT1 CDCA5 KAT8 ZFAND3 METTL15P1 CHSY1 RTN4 GNAI3 CCNA2 SEC16A THAP12 POP4
ARHGAP10 NUCLEOLIN MEN1 HNMT S100A7P3 RPL10A SDAD1 SURF2 RPS25 IGBP1 WBP4 NELFB CDCA2 ISY1-RAB43 TACC3 IFRD2 SLTM CGREF1 TFAP4 KRT16 APOBEC3B SMAP2 OTUD4 CDCA8 PAXBP1
EML5 SLC37A4 RCN2 SARNP ISY1 PARP1 UBR7 NAA15 PPT1 WRNIP1 PIKFYVE H2BC5 ACAP3 GRB2 CREBBP GABPA CDKAL1 CENPE LRPPRC TLN2 PPP1CA TUBGCP2 RAB38 COX7A2 L1CAM
JAK2 FCHSD2 ZNF329 JRK UTP4 REXO2 CSNK1E ABCF1 MICALL1 XRCC5 NAPG PPP3CB HJURP GIPC1 DUS3L TXNDC12 SF3B6 RAB23 RFC4 FARP1 S100A9 SUMO3 CT45A2 SARS2 CRTC3
ATAD3C CCDC97 NEXN QSER1 LBHD1 SLC29A1 HNRNPK APOD TTN ECSIT ZNF217 NGDN CWC27 MAP3K11 FLNC HMGB2 HMBS PARK7 DHRS11 TWSG1 DNAJC9 SUZ12 DNAJB14 PDLIM2 ATAD3B
NCBP2L H2AX VASP PYCR1 PLEKHG1 BUD13 FAF1 BRPF1 CCDC124 UNG LIN7C RPLP0P6 CT45A1 ARHGDIA AFAP1L1 KIF18A TERF2IP NPM3 POLA1 CPSF3 MPP2 JUND KLHL42 RRP1B HIRIP3
ANKRD54 GLRX5 H1-0 RRP36 PPAN ACTR1B TPM4 DDX19A TPTEP2-CSNK1E GMNN ZFAND2B ZNF771 POLR2E MRPL13 PSMC3 SAMD1 CTDSPL2 ERI1 HMGN1 ISOC1 ZKSCAN8 FITM2 ALDH7A1 SNAP23 NOP9
ARHGEF1 KANSL3 MTFR1 TINF2 PNKP EDF1 BRAT1 BAG1 SNX12 NSRP1 COMTD1 NOP16 NCAPD3 NEDD4 NEIL2 NLN EIF5A RPS17 ASH2L PCF11 TERF2 GNPAT AMPD2 CT45A5 IFI30
PCLO DHX33 ACOX1 SEMA4C ACO1 MSH6 SNRPC CASP5 MASTL RSL24D1 PFN2 P3H3 UPRT PKN1 MRPL1 PHAX NCAPH2 DEK SH3BP1 ADGRF5 RPF2 RRP1 KIF2A MRTFB CHD3
RAB3A CCDC137 PWWP2A GNG12 LZTS2 VEZF1 CBX8 ICE2 SLFN13 MCM6 H3C15 NCEH1 AIMP2 PNISR RPL7 MYO19 DDX52 CRNKL1 FAM32A SH3KBP1 DAP3 NUP93 RPL7L1 DIS3L2 SMC3
ADNP PCCB CCT3 NOC2L TFDP3 MCAM NOLC1 PLRG1 PSMG2 MST1R IMPDH2 MRPL41 EML2 ELL POLR2F EED AMOT CT45A10 ANP32CP CDK6 SIRAL1 SDC1 MT2A MTO1 DCTD
RPF1 CAP1 WNT10B SPOUT1 CHEK1 PLXNA2 SMTN PPIL2 CCAR2 SSBP3 ATN1 SKA3 SMURF2 GADD45GIP1 H3-5 PPP4R3A ILKAP RPLP1 SYNCRIP ILF2 TIMM21 SENP7 CALML5 STK4 S100A8
THADA MRPL58 CTNNBL1 PANK4 RUVBL1 ARPC1A ROCK1 HNRNPM APOBEC3F EPHA3 MEX3D EWSR1 FARSA TFDP1 PMS2 SAE1 EBNA1BP2 ANKUB1 NAT14 UGGT2 TTI1 RAB5IF ITGB8 CAVIN3 TOMM6
DNAJC3 TRAPPC10 CNN3 TECPR1 ETS1 ELAC2 NDUFB9 MFAP1 VGF APOBEC3G ELMO2 MRPS25 CCT7 SLC25A19 DDX21 STAG1 ANAPC16 COPB1 YWHAB CDC26 SMARCB1 GNL1 HK2 IFT54 CDC42
HMGB1 CCDC61 KIF20A CD74 SMC5 CSE1L TCF12 NUP153 CHD1 ACSF3 RNASEH2B ZFAT MYL12B BBC3 ZSCAN26 MACF1 DHX38 RFC1 KARS1 NEB CCN1 CCK SYNE3 PEX19 RGL2
MRPS15 ARSA TMA16 STARD13 SACK1G AQR METTL26 ABCA3 TNRC6A ASB9 GATAD2A MAPRE1 ITFG2 SLX9 AEBP2 CSK PIMREG CISD2 SELENOH RANBP9 MRPL9 DDX17 RPLP0 TBL3 FGD6
PFDN6 NRGN PLPBP PDLIM3 GGH TAF8 SSRP1 RPS29 MRPS23 ARL6IP6 MORF4L1 PSMD8 H1-3 BLTP1 SNRNP27 GNL2 TGFBI COPS2 PRKAR1A MRPL50 RGS10 CEP135 TFAM PHLDB1 H3C14
ZCCHC7 NUP50 KIF2C MCRIP1 DDB2 CKB PPP4R2 GSDME MEAF6 GMDS DIS3 PTGR3 NSMCE3 RLIM CCDC88C CCNL2 TBCA MRPL22 TRIR POLR1D TFAP2A IL6R UTP11 SCO1 ING4
RNASEH2A MCM5 PCLAF STK38 SLC7A1 KMT2A VPS26B ABT1 BOD1L1 HPF1 CCT4 CCT8 POLR2I SRSF5 HNRNPA0 TRMT10C DDX39A PPP1CC MSRA PGAM5 USP1 AGFG1 DDX50 UBE2S KYAT3
CCDC32 RBM17 SPTLC2 S100B R3HCC1 NASP ALKBH1 TFEB PSMA1 CGGBP1 POU2F1 RRM1 IVNS1ABP H1-4 SPAG8 NAA35 XPO7 MCOLN1 MIS18A NDUFAB1 ATXN3 CADM1 MLPH CASP3 TAF15
CHAF1B SNRPG IQGAP3 MOCS2 EXOSC7 BRWD1 MTMR10 NHP2 TNC MXRA7 POMK CORO1A RRM2 KIAA1755 MBD3 DPP7 AATF CUTA UTP20 CEP76 CIP2A H1-10 TMPO HNRNPD SLIRP
RPS21 MAT2B RDX SOX10 GHDC TCF25 PIN4 GTF2F2 CSNK1A1 XRCC6 AURKA POLA2 APPL2 ECI2 AK9 RASEF NFKB2 YES1 TOMM34 CLP1 DR1 PHC2 CLNS1A RBM27 SERPINB2
CCNL1 SNTA1 MAT2A WDR36 NOL7 PKM USP10 POGLUT1 RPS5 PIEZO1 SNUPN ZNHIT2 PNKD CWC25 SPHK1 NRF1 MAK16 TWF2 SBNO1 KAT7 CHAMP1 SUV39H1 WWC1 KEAP1 GPALPP1
LLGL1 FANCI ZNF22 ZCCHC3 ABHD3 HINT2 GRPEL1 CDC5L IVD PRPF38B TLK1 TYMS PRIM2 PTX3 LENG1 ADCY3 RPS11 UNC13D EXOSC2 DNAAF5 NOMO3 GFM2 THOC1 ING5 RING1
MS4A14 NUDC XPO5 CSNK2A1 ABCE1 KIF4A MRE11 LSM12 SIRT1 LRRC8C PHF10 DDAH2 NR1H2 NOL10 POLD3 NEO1 DHFR2 NPM1 CTU1 CAPN15 SIPA1L3 GPATCH11 RPS13 NAGA MRPL4
STAT5B SNRPD2 TATDN1 H1-2 DHFR ARAP3 RBM14-RBM4 KRT13 RPS16 AHCY UBE2G2 TADA1 RPL36AL POLR3G RIF1 UROD CDC45 ZFC3H1 ANP32A RAD23A GGA3 CD40 KCNN4 MED24 ULBP1
SPIN1 CENPQ SKI FKBP2 PSIP1 USP13 TPD52L2 PHLDB2 GET4 EHMT2 ZNF830 TMEM171 TNPO2 ZNF512 SYNPO RNF25 SLC5A6 DPYSL5 SLC16A7 ESCO1 TUBB6 ZMAT2 NQO1 PRKCZ PPP6C
PAFAH1B2 OBI1 MSH2 LANCL2 HLA-DRA GGT7 SRA1 HLA-DRB5 CNP MYO1D NXT1 ZNF462 AUP1 FKBP11 SMNDC1 KPNA3 SUOX PRPSAP1 RNF214 SOX9 SRSF11 SNCA BRF1 CHMP5 RPP25L
GAS2L3 STAP2 RMI1 SS18 LIG1 PDE1C PEAK1 RUVBL2 TYW3 MRPS16 MEA1 DAP CT45A8 SP140 CDC37 KBTBD4 TBC1D16 UGT8 PLCH1 SIPA1 PACSIN3 ZNF592 FBXO22 RPS19 SUCLG2
PTK7 RPL32 ALG9 CASC3 PANX1 TMEM123 IGHMBP2 ZNF451 NAA25 SLFN11 SEPTIN10 NOM1 APEX2 EAPP MKI67 ABCC5 ANAPC10 NOP2 TEAD1 CCN2 CT45A7 PRC1 HDGFL3 HTRA2 ALDH1L2
ATM UPF3A EIPR1 SLC19A1 FOSL1 MRPL2 CLCN3 XAF1 BACH1 TUBGCP6 NAA50 PLK1 HACL2 HARS1 NFIX RANBP1 RIOX2 ARNT LDB1 DCXR RNPS1 UAP1 IK FAM168A POLR2C
FLOT1 SPTY2D1 S100A7A SCAF4 ENTR1 PARD3 RP9 U2SURP YJU2B INPP4B CT45A6 APEH TTC4 MRGBP CNRIP1 PWP2 NELFE CUL5 PSMC6 UBE2C DSC1 CENPC PBK GART SACS
BAZ1A BRD4 CACNG6 YME1L1 SPART DYNC2I1 HNRNPAB CIAO3 RANGAP1 VN1R17P MRPL27 S100A1 ARHGEF17 HLA-DRB1 GNB1 MRPL12 ATAD2 PSMC2 DLGAP5 ARHGAP1 NSD2 TOR4A USP11 PATL1 WDR74
PREX1 ALKBH8 KLHL34 BCL2L12 CLSPN FSD1 TELO2 RBM38 CBFA2T2 COX7A2L WDR43 RPL35A DPH5 POGLUT3 DST PKMYT1 NCAPG2 SF3B5 CDC42EP1 MRPS2 PRKD3 SYNM SLBP COL1A2 CBFB
RFXAP MYL12A BCAM RIOK1 NSMCE4A ERH SRBD1 RAPH1 IGBP1C CC2D1A RPL36A SUPT16H PLXNB3 EXOSC5 POLD2 ARNT2 SAP30L MSL1 KIFC1 HELLS LCMT2 CEBPZ HYOU1 TKFC SHISA2
MMS19 AFAP1 CD99 RECQL5 POLR3H POLR3C MCM3 BLM EVL KIF23 KRI1 MRPL38 ZBTB38 PINX1 ELOA EXOSC9 EOGT MOCS3 CNPY4 WDR91 EHD1 DDX47 SGSH NIPAL3 SLC35F3
GRID2 INCENP RIC8A ZNF148 OR6C65 NDUFAF7 TUBGCP5 GNAS AGPAT3 NFIB PSME3 LSR CENPF CKAP2 NUDT3 SNRPD1 NES MLANA CUL2 SP140L CRYZL1 FEN1 STMN1 FAM117B CNTROB

Gene list: PMC7668614-pone.0242384.s074.xlsx-S17-Lu-231-to-1oT-231 Up DN-Gene Symbol
Study: PMC7668614
